lethal congenital contracture syndrome 11
Mus musculus, Alliance of Genome Resources disease annotations

A lethal congenital contracture syndrome characterized by multiple flexion and extension joint contractures resulting from reduced or absent fetal movements that has material basis in homozygous or compound heterozygous mutation in the GLDN gene on chromosome 15q21.

Identifier: DOID:0061267
Synonyms: LCCS11; lethal congenital contracture arthrogryposis-11
Parent terms: is a lethal congenital contracture syndrome
Evidence codes: IEA electronic annotation

Associated genes (1):
- Gldn (gliomedin): implicated via orthology, IEA based on GLDN (Hsa)
